Organism: Canis lupus familiaris
Source: Gene Ontology annotations
Aspect: biological process
Evidence codes: IEA electronic annotation

Genes annotated directly (1):
- TBX20 (T-box transcription factor 20): involved in, IEA

GO term: visceral motor neuron differentiation
The process in which neuroepithelial cells in the neural tube acquire specialized structural and/or functional features of visceral motor neurons. Visceral motor neurons innervate glandular targets and are responsible for transmission of motor impulses from the brain to the periphery. Differentiation includes the processes involved in commitment of a cell to a specific fate.
Identifier: GO:0021524
Parent terms: is a spinal cord motor neuron differentiation
